STXBP3
Homo sapiens, miEAA, NPInter mature

microRNAs (121):
- hsa-miR-2116-3p
- hsa-miR-520d-3p
- hsa-miR-1276
- hsa-miR-578
- hsa-miR-200c-3p
- hsa-miR-3127-5p
- hsa-miR-487a-3p
- hsa-miR-942-5p
- hsa-miR-452-3p
- hsa-miR-186-3p
- hsa-miR-429
- hsa-miR-518c-3p
- hsa-miR-543
- hsa-miR-567
- hsa-miR-551b-3p
- hsa-miR-223-3p
- hsa-miR-374c-5p
- hsa-miR-432-3p
- hsa-miR-325
- hsa-miR-1298-5p
- hsa-miR-561-3p
- hsa-miR-1286
- hsa-miR-196a-3p
- hsa-miR-501-3p
- hsa-miR-15b-3p
- hsa-miR-188-3p
- hsa-miR-7-1-3p
- hsa-miR-335-3p
- hsa-miR-922
- hsa-miR-544a
- hsa-miR-4311
- hsa-miR-4310
- hsa-miR-3138
- hsa-miR-583
- hsa-miR-142-3p
- hsa-miR-2053
- hsa-miR-145-3p
- hsa-miR-141-3p
- hsa-miR-5590-3p
- hsa-miR-548p
- hsa-miR-154-3p
- hsa-miR-373-3p
- hsa-miR-770-5p
- hsa-miR-616-3p
- hsa-miR-944
- hsa-miR-200b-5p
- hsa-miR-655-3p
- hsa-miR-425-3p
- hsa-miR-449c-3p
- hsa-miR-96-3p
- hsa-miR-3160-3p
- hsa-miR-513c-5p
- hsa-miR-520g-3p
- hsa-miR-3149
- hsa-miR-297
- hsa-miR-488-3p
- hsa-miR-431-3p
- hsa-miR-302b-3p
- hsa-miR-4268
- hsa-miR-195-3p
- hsa-miR-151a-3p
- hsa-miR-548b-3p
- hsa-miR-378a-5p
- hsa-miR-4291
- hsa-miR-196b-3p
- hsa-miR-4282
- hsa-miR-330-3p
- hsa-miR-374a-3p
- hsa-miR-633
- hsa-miR-4324
- hsa-miR-3143
- hsa-miR-424-3p
- hsa-miR-524-3p
- hsa-miR-497-3p
- hsa-miR-548c-3p
- hsa-miR-16-2-3p
- hsa-miR-802
- hsa-miR-1206
- hsa-miR-16-1-3p
- hsa-miR-548u
- hsa-miR-628-3p
- hsa-miR-1252-5p
- hsa-miR-618
- hsa-miR-643
- hsa-miR-150-3p
- hsa-miR-15a-3p
- hsa-miR-4312
- hsa-miR-4317
- hsa-miR-4277
- hsa-miR-545-3p
- hsa-miR-138-2-3p
- hsa-miR-675-3p
- hsa-miR-519e-3p
- hsa-miR-761
- hsa-miR-410-3p
- hsa-miR-6838-5p
- hsa-miR-890
- hsa-miR-646
- hsa-miR-668-3p
- hsa-miR-302c-3p
- hsa-miR-136-3p
- hsa-miR-4279
- hsa-miR-3166
- hsa-miR-514b-3p
- hsa-miR-7-2-3p
- hsa-miR-4782-5p
- hsa-miR-214-3p
- hsa-miR-649
- hsa-miR-590-3p
- hsa-miR-340-5p
- hsa-miR-2054
- hsa-miR-513a-3p
- hsa-miR-636
- hsa-miR-548x-3p
- hsa-miR-1283
- hsa-miR-302d-3p
- hsa-miR-493-3p
- hsa-miR-29c-3p
- hsa-miR-555
- hsa-miR-532-3p
- hsa-miR-515-3p
